Organism: Homo sapiens
Source: miEAA, GO Annotations indirect mature

microRNAs (54):
- hsa-miR-10a-5p
- hsa-miR-1237-3p
- hsa-miR-1248
- hsa-miR-1285-3p
- hsa-miR-1470
- hsa-miR-148a-3p
- hsa-miR-148b-3p
- hsa-miR-152-3p
- hsa-miR-214-5p
- hsa-miR-216a-5p
- hsa-miR-216b-5p
- hsa-miR-24-3p
- hsa-miR-302a-5p
- hsa-miR-302c-3p
- hsa-miR-3187-5p
- hsa-miR-345-5p
- hsa-miR-3622b-5p
- hsa-miR-378a-5p
- hsa-miR-3945
- hsa-miR-4253
- hsa-miR-4264
- hsa-miR-4284
- hsa-miR-4469
- hsa-miR-4667-3p
- hsa-miR-4722-3p
- hsa-miR-4797-3p
- hsa-miR-483-3p
- hsa-miR-484
- hsa-miR-516a-3p
- hsa-miR-516b-3p
- hsa-miR-5189-5p
- hsa-miR-5193
- hsa-miR-520f-3p
- hsa-miR-612
- hsa-miR-6514-3p
- hsa-miR-660-3p
- hsa-miR-6727-3p
- hsa-miR-6747-3p
- hsa-miR-6749-3p
- hsa-miR-6778-3p
- hsa-miR-6791-3p
- hsa-miR-6811-3p
- hsa-miR-6817-3p
- hsa-miR-6829-3p
- hsa-miR-6836-3p
- hsa-miR-6847-3p
- hsa-miR-6860
- hsa-miR-6862-5p
- hsa-miR-6873-3p
- hsa-miR-7110-3p
- hsa-miR-7162-5p
- hsa-miR-9-3p
- hsa-miR-942-5p
- hsa-miR-98-5p

microRNA set: L-xylitol metabolic process (GO:0051164)
